Disease: dyschromatosis, ichthyosis, deafness, and atopic disease
Species: Homo sapiens
Database: Rat Genome Database disease ontology annotations
Description: A syndrome characterized by generalized hyperpigmentation with hypopigmented spots, ichthyosis, sensorineural hearing loss, atopic dermatitis, asthma, and allergic rhinitis that has material basis in compound heterozygous mutation in the OSBPL2 gene on chromosome 20q13.
Identifier: DOID:0070723
Synonyms: DIDA
Parent terms: is a autosomal recessive disease; is a syndrome
Evidence codes: IAGP association of genotype and phenotype

Genes annotated directly (1):
- OSBPL2 (oxysterol binding protein like 2): IAGP from ClinVar; IAGP from OMIM
